microRNA set: sensory organ development
Species: Homo sapiens
Database: miEAA, miRPathDB GO Biological process mature

microRNAs (36):
hsa-miR-1-3p, hsa-miR-101-3p, hsa-miR-1181, hsa-miR-124-3p, hsa-miR-125a-5p, hsa-miR-126-3p, hsa-miR-133b, hsa-miR-138-5p, hsa-miR-140-5p, hsa-miR-145-5p, hsa-miR-1471, hsa-miR-148a-3p, hsa-miR-181a-5p, hsa-miR-196b-5p, hsa-miR-199a-5p, hsa-miR-200a-3p, hsa-miR-200b-3p, hsa-miR-200c-3p, hsa-miR-206, hsa-miR-210-3p, hsa-miR-212-3p, hsa-miR-22-3p, hsa-miR-27a-3p, hsa-miR-29a-3p, hsa-miR-29b-3p,
hsa-miR-29c-3p, hsa-miR-33b-5p, hsa-miR-34a-5p, hsa-miR-34c-5p, hsa-miR-376c-3p, hsa-miR-378a-3p, hsa-miR-429, hsa-miR-451a, hsa-miR-6826-5p, hsa-miR-9-3p, hsa-miR-9-5p
